Organism: Homo sapiens
Source: PathWhiz, Enrichment Map gene sets

Genes (80):
RPS11, RACK1, RPL24, RPL3, RPL7, RPL38, RPL13A, RPL29, RPS13, RPS18, RPS5, RPS8, FAU, RPL41, RPL30, RPS7, RPL14, RPS29, RPL31, RPL7A, RPL10A, RPL21, RPL23, RPL11, RPL27,
RPS27, RPS19, RPL22, RPL35, RPL9P8, RPS15, RPS16, RPL5, RPS23, RPLP0, RPL18A, RPL13, RPSA, RPS15A, RPL36A, RPL26, UBA52, RPL37A, RPL12, RPL39, RPLP1, RPL32, RPS4X, RPL18, RPS9,
RPS10, RPS20, RPS6, RPL8, RPL10, RPS24, RPL4, RPS21, EPRS1, RPS14, RPS17, RPL15, RPS26, RPL17, RPL37, RPLP2, RPL34, RPS3, RPL19, RPL36, RPL28, RPS25, RPS2, RPL27A, RPL6,
RPS3A, RPL23A, RPS28, RPL35A, RPS12

Pathway: Protein Synthesis: Glutamic Acid
Identifier: PW112922
